Gene list: jak2
Species: Homo sapiens
Database: Harmonizome dataset Phosphosite Textmining Biological Term Annotations
Description: Janus kinase 2. This gene product is a protein tyrosine kinase involved in a specific subset of cytokine receptor signaling pathways. It has been found to be constituitively associated with the prolactin receptor and is required for responses to gamma interferon. Mice that do not express an active protein for this gene exhibit embryonic lethality associated with the absence of definitive erythropoiesis. [provided by RefSeq, Jul 2008] (NCBI Entrez Gene Database, 3717)
Set type: biological term
Association: protein-biological term associations by occurrence of biological term in abstracts of publications describing phosphosite on protein
Measurement: association by text-mining

Genes (66):
ACP1, AGTR1, AKT1, ARHGEF1, ATF2, BAD, CBL, CCR2, CDKN1B, CSF2RB, CTLA4, CXCR4, ELK1, EPOR, ERBB2, ETV6, FLNA, FLT1, GAB2, GATA1, GHR, GTF2I, H3C1, HLTF, IFNGR1,
INSR, JAK1, JAK2, JAK3, LEPR, MAP2K3, MAP2K6, MAP3K5, MAPK1, MAPK14, MAPK3, MAPK8, MAPK9, MPL, MTOR, OSBP, OSMR, PAK1, PDGFRB, PPP1R12A, PPP2CA, PRKAA1, PRLR, PRMT5, PTPN11,
RAPGEF1, RELA, RET, RHOA, RPS6, SH2B1, SIRPA, SLC40A1, SOCS3, SRC, STAP2, STAT1, STAT3, STAT5A, STAT5B, STAT6
